Organism: Rattus norvegicus
Source: Rat Genome Database disease ontology annotations
Evidence codes: IEP expression pattern; ISO sequence orthology; TAS traceable author statement

Genes annotated directly (6):
- Csf3 (colony stimulating factor 3): ISO from CTD PMID:15135374
- Epas1 (endothelial PAS domain protein 1): IEP PMID:12911537
- Hif1a (hypoxia inducible factor 1 subunit alpha): IEP PMID:12911537
- Notch3 (notch receptor 3): TAS PMID:11925448
- Polr2a (RNA polymerase II subunit A): IEP PMID:22535878
- Prl (prolactin): ISO from CTD PMID:718334

Disease: Infarction
Formation of an infarct, which is NECROSIS in tissue due to local ISCHEMIA resulting from obstruction of BLOOD CIRCULATION, most commonly by a THROMBUS or EMBOLUS.
Identifier: DOID:9005600
Synonyms: Infarctions
Parent terms: is a ischemia; is a Necrosis
